# mucus layer (GO:0070701)

Organism: Homo sapiens
Source: miEAA, GO Annotations indirect mature

microRNAs (1):
- hsa-miR-335-5p
